Organism: Bos taurus
Source: Gene Ontology annotations
Aspect: biological process
Evidence codes: IEA electronic annotation

Genes annotated directly (1):
- APOA4 (apolipoprotein A4): involved in, IEA

Further genes annotated to more specific terms (12):
ABCA1 ABCA7 ACSL3 APOA1 APOA2 APOB APOE CIDEB DGAT1 LPCAT3 MTTP SOAT2

GO term: protein-lipid complex assembly
The aggregation, arrangement and bonding together of proteins and lipids to form a protein-lipid complex.
Identifier: GO:0065005
Parent terms: is a protein-containing complex assembly; is a protein-lipid complex organization
Child terms with annotated genes: plasma lipoprotein particle assembly (12)
